mmu-miR-673-3p
Mus musculus, Enrichr library TargetScan microRNA 2017

Set type: predicted targets of a microRNA
Resource: http://www.targetscan.org/

Genes (625):
Eef2kmt, Tmem63b, Got1, Adcy6, Gldn, Scarf2, Ank1, Htt, Fa2h, Il15ra, Dpf3, Sox1, Psma4, Chpf2, Pknox1, Tfap2a, Gpsm1, Zcchc17, H6pd, Gprin1, Calml4, Vps8, Scrt1, Ndc1, Pip4k2b,
Sdc3, Cdyl2, Zbtb34, Bbx, Orai2, Ipo9, Cd8a, Spag9, Hexim1, Faxc, Tafa5, Stx2, Upp1, Rft1, Rfx1, Iglon5, Vsx2, Hdac7, Samd4b, Cant1, Atp2a2, Bach2, Tgfbr3, Vps37b, Scly,
Dmwd, Utp15, Bicral, Rapgefl1, Tet3, Unc5d, Rest, Slc6a17, Kdm4a, Gpd1, Alx4, Zfp385a, Kl, Ap5s1, Upk3a, Slc7a14, S1pr4, Cd300lg, Phpt1, Fis1, C11ORF91, Tssk6, Sh3rf1, Dlg2, Sugp2,
Ier5l, Arf6, Notch2, Arb2a, Kif21b, Ets2, Vps36, Ppm1a, Atp2b2, Fosb, Bpifb1, TRL-AAG2-3, Prkaca, Crip1, Plekho2, Grin2a, ISOC2, Lratd1, Vgll4, Ankfy1, Vgf, Prrc2b, Abtb3, Creb5, Fgf1,
Nin, Krt5, Kctd15, Osbpl5, Idh3a, Sema6b, Pde4d, Cyth4, Dip2a, Mrpl35, Sh3bgrl2, Klhl3, Gsg1l, Mid1, Col15a1, Ube2v1, Chrna4, Rtn4rl1, Majin, Bag2, Klf11, KIAA0930, Heg1, Selenom, Ppard,
Rgs9bp, Phlda2, Tfap2b, Rab8a, Barhl2, Htr7, Mob2, C4ORF19, Kmt5a, Efhd1, Mysm1, Hs2st1, Pou2f2, Papolb, Camk2b, Sptlc2, Hmgxb3, Mme, Irf2bp2, Ccdc85c, Rab8b, Vcl, Tmem200b, Pfkfb4, ZNF777,
Tmem151b, Jph3, Ptpn21, B3gat1, Ssh1, Chd3, Trim8, Cys1, Extl3, Rsad2, Asb8, Ddx6, Vti1a, Arhgap32, Tmed3, Usp6nl, Scrt2, Hsf2bp, Bach1, LINC01465, Golga7b, Mrpl42, Barhl1, Btbd9, F11r,
Mfap5, Smarcd1, Adam22, Pcsk6, Ddx54, Fam167b, Lrrc8b, Sbno1, Lhfpl2, Nags, Prdm16, Parvb, Pex14, Per3, Cyp2s1, Psd3, Insr, Mrrf, Rtkn2, Itgav, Ttbk1, Ctnnbip1, Traf7, Phf8, Sort1,
Midn, PRR34, Lhx3, Tmem170b, Selenoi, Tbcel, Tasp1, ZNF324, Sik3, Natd1, Mrpl48, Wdr20, Epb41l1, Nbl1, Eogt, Ptprj, Btrc, Mprip, C2, Adgrb2, Rbm19, Plekhg5, H2ax, Gabrb2, Dido1, Sult4a1,
Tbxa2r, Lyve1, Foxj2, Kif23, Anks1b, Shank3, Gng12, Stx17, Epha8, Engase, Tbc1d5, Cplx2, Sema4f, Sbk1, Bak1, Vps37c, Vsig8, Efemp2, Lif, Atg4b, Map1a, Stx6, Myl10, Slco2a1, Klrg1,
Sh2d3c, Gria1, Synpo, Mro, Ttc9, Aldh7a1, Rgs7bp, Adpgk, Sec14l1, Srgap1, Cdca7, Neurod2, Igfbp3, Pik3c2b, Rarg, Cntn2, Glrx5, Fhl2, Cstf2, C16ORF74, Klkb1, Chst7, Phf2, Slc25a22, Gmpr,
Ccn3, Sh3bp2, Nup50, Sap18, Lmod1, Sdhc, Nkx2-4, Arl13a, Arpc4, Mafb, Rnf141, Pld5, Klf9, Plcd1, Flt4, Ttc28, Nanos1, C10ORF76, Nkd1, Agpat3, Rimkla, Cacnb1, Dmxl2, Tlcd3b, Pllp,
Elavl3, Dnajc30, Tmem181a, Prph2, Gphr, Csf3, Cldn11, Tmem266, Lmo4, Sfswap, Fzd7, Tacc1, Rasgef1b, Xpo6, E2f3, Tbc1d20, Cnnm3, Rrp1b, Tmem94, Stxbp1, Aqp2, Ppara, Sv2b, Klf6, Mapk11,
Mbp, Fxn, Smarcc1, Foxl2, Rims4, Syt2, Syt13, Stau1, Traf3, Thumpd2, Kazn, Popdc2, Prkca, Chmp7, Cpeb4, Tmem120b, Cacng7, Fdps, KCNJ18, Neurog2, Hic1, Phox2b, Fam219a, Rasl10b, Rnpep,
Xrcc5, Lpcat1, R3hcc1, Lsmem2, Slc6a9, Npy1r, C15ORF52, CCNI2, CCL3L3, Hlx, Sntb2, Prr29, Ngfr, Arl3, Fosl2, Mypn, Dcaf8, Pard3, Itga3, Pnma8b, Gtpbp2, Ffar2, Nkx2-5, Muc20, Ppp1r16b,
Psmd13, Abcg4, Lmf2, Tmem63c, Map2k7, Ddit4, Hsf5, Rusc2, Larp1, Reep1, Atp5pd, Samd4, Grip2, Tnrc18, Wfdc12, Odad3, ZNF324B, Lamc1, Ank, Arhgef18, Snx18, Gdnf, Rasl12, Mon2, Agrn,
Map1b, Stimate, Hdac8, Epop, Relch, Otor, Arhgap40, Myh10, Fbln1, Rapgef3, Yeats4, Znrf1, Actr1b, Phlda1, Slc38a12, Nap1l4, Ppp1r9b, Mical3, Paqr9, Satb1, Gprin2, Osr2, Opcml, Gdi2, Ptpdc1,
Foxo3, Ctbp1, Marf1, Syne2, Lgi3, Islr2, Zfp143, Pum2, Csrnp3, Rap2a, Prmt5, Tada2b, Efnb2, Nfix, C16ORF87, Psmb11, Slit1, Pnma3, Gtf2h4, G3bp1, Calb2, Wwc2, Spaca4, Btf3, Apbb2,
Ksr1, Adra2a, Zdhhc7, Chst3, Tecpr1, Vstm2l, Wnt8b, Galnt15, Chtf8, Sema6c, Fbxo31, Krr1, Duox2, Adgrb1, Gda, Abhd2, Jund, Lbx1, GPR89B, Ywhag, Plekhg6, Spire1, Mtdh, Septin8, Abcd3,
Arl10, C7ORF43, Serinc5, Nfkb2, Msh5, Lnx2, Hipk1, Kcnj12, Grk3, CCL3L1, Sbf1, Guca1b, Slc12a4, Ctdspl, Necap2, Ncoa3, Kcnj10, Klhl29, Pax5, Kctd13, Clca2, Mid1ip1, Jade2, Rap1gap, Tub,
Nfasc, Rnf169, Rnf43, Tgoln2, Pla2g4f, Rftn1, Ttll6, Cxcr5, Nptx2, Ankrd13a, Kctd7, Slc26a2, Cd5, Foxl1, Senp1, Med12l, Sdcbp2, Mmp15, Dnm2, Mettl1, Mapk3, Kmt2c, Hmg20a, Celf5, Nacc2,
Camkk2, Mrto4, C1qtnf1, Spata13, Fhip2a, Papola, Rab3b, Dlgap3, Sobp, Tnk2, Lax1, Tmem25, Yod1, Tab1, Cacna2d2, Prdm2, Jph4, Scn2b, Susd2, Atrnl1, Ndor1, Eif4b, Pcdhb14, Otp, C8ORF46,
Vsir, Csrp1, Tapt1, Cby1, Cyb561d1, Cx3cl1, Abcg1, Bloc1s5, B4galt3, Tac2, Slc19a2, Arid5b, C22ORF46, Imp3, Ldlrad4, TMEM189-UBE2V1, Slc24a3, Srgap3, Tspan9, Il22ra1, Aida, Dgke, Ap1b1, Atxn7l1, Adrb1,
Creb3l2, Pdk3, Ubqlnl, Rara, Iqgap1, Rasgrf1, Cpt1b, Cab39, Jag2, Snai1, Hoxc5, Atp2b4, C2ORF72, Cnnm4, Zdhhc21, Zcchc24, Igfbp5, Treml4, Dlx2, Galnt10, Ppp2r5a, Grk6, Sec14l3, Zswim7, Nle1,
Tmem87b, Tmem242, Nipal3, Supt3, Ctdsp2, Pgf, Rab11fip4, Ccl3, Crtc3, Cabp1, Irx5, Cox6b1, Ms4a15, Myo3b, Samd8, Lin52, Srgap2, Dusp6, Pip4k2a, Dpysl5, Rcc1, Tbc1d22b, Ubac2, Pnpla2
